# protein-N-terminal asparagine amidohydrolase activity

Organism: Macaca mulatta
Source: Gene Ontology annotations
Aspect: molecular function
Evidence codes: IBA biological aspect of ancestor; IEA electronic annotation

Catalysis of the reaction: N-terminal L-asparaginyl-[protein] + H+ + H2O = N-terminal L-aspartyl-[protein] + NH4+. This reaction is the deamidation of an N-terminal asparagine residue in a peptide or protein.

Genes annotated directly (2):
- NTAN1 (N-terminal asparagine amidase): enables, IBA; IEA
- NTAQ1 (N-terminal glutamine amidase 1): enables, IEA

Identifier: GO:0008418
Parent terms: is a protein asparagine deamidase activity
